Organism: Homo sapiens
Source: Harmonizome dataset GO Molecular Function Annotations 2025
Set type: molecular function
Association: gene-molecular function associations from curated gene annotations
Measurement: association by literature curation

Genes (10):
DUSP10, MAPK8IP3, MAPK8IP2, PTK2, RNF13, GSTP1, DUSP16, MAPK8IP1, MAD2L2, SPAG9

Set: JUN kinase binding
Interacting selectively and non-covalently with JUN kinase, an enzyme that catalyzes the phosphorylation and activation of members of the JUN family. (Gene Ontology, GO_0008432)
Link: http://amigo.geneontology.org/amigo/term/GO:0008432
